Organism: Schizosaccharomyces pombe
Source: PomBase single-locus phenotype annotations (part 2 of 2)

Genes whose perturbation gives this phenotype, continued:
- dca7: dca7delta (deletion, cell growth assay) PMID:37787768
- SPOM_SPAC1F7.11C: SPAC1F7.11cdelta (deletion, cell growth assay) PMID:37787768
- meu7 (alpha-amylase 4): meu7delta (deletion, cell growth assay) PMID:37787768
- SPOM_SPAC16E8.18: SPAC16E8.18delta (deletion, cell growth assay) PMID:37787768
- mug73: mug73delta (deletion, cell growth assay) PMID:37787768
- imt3: imt3delta (deletion, cell growth assay) PMID:37787768
- rps2302: rps2302delta (deletion, cell growth assay) PMID:37787768
- lvs1: lvs1delta (deletion, cell growth assay) PMID:37787768
- lcf1: lcf1delta (deletion, cell viability assay) PMID:34984977
- rps2601 (40S ribosomal protein eS26): rps2601delta (deletion, cell growth assay) PMID:37787768
- fic1: fic1delta (deletion, cell growth assay) PMID:37787768
- SPOM_SPNCRNA.628: SPNCRNA.145delta732-1573 (partial_nucleotide_deletion, cell growth assay) PMID:34984977
- mpa1: mpa1delta (deletion, cell viability assay) PMID:34984977
- SPOM_SPBP23A10.17: SPBP23A10.17delta (deletion, cell growth assay) PMID:37787768
- pdt1: pdt1delta (deletion, cell growth assay) PMID:37787768
- SPOM_SPAP8A3.07C: aro3delta (deletion, cell growth assay) PMID:37787768
- gcv1: gcv1delta (deletion, cell growth assay) PMID:37787768
- SPOM_SPAC27E2.11C: SPAC27E2.11cdelta (deletion, cell growth assay) PMID:37787768
- iwr1 (RNA polymerase II nuclear import protein Iwr1): iwr1delta (deletion, cell growth assay) PMID:37787768
- cpc2: cpc2delta (deletion, cell growth assay) PMID:37787768
- sdg1: sdg1delta (deletion, cell growth assay) PMID:37787768
- SPOM_SPAP27G11.16: SPAP27G11.16delta (deletion, cell growth assay) PMID:37787768
- uba2: uba2delta (deletion, cell growth assay) PMID:37787768
- vrp1: vrp1delta (deletion, cell growth assay) PMID:37787768
- btb2: btb2delta (deletion, cell growth assay) PMID:37787768
- SPOM_SPAC18B11.11: SPAC18B11.11delta (deletion, cell growth assay) PMID:37787768
- puf5: puf5delta (deletion, cell growth assay) PMID:37787768
- cbs2: cbs2delta (deletion, cell growth assay) PMID:37787768
- SPOM_SPBC8D2.18C: sah1delta (deletion, cell growth assay) PMID:37787768
- ssp2: ssp2delta (deletion, cell growth assay) PMID:37787768
- kin1: kin1delta (deletion, cell growth assay) PMID:37787768
- mph1: mph1delta (deletion, cell growth assay) PMID:37787768
- cbp7 (protein Cbp7): cbp7delta (deletion, cell growth assay) PMID:37787768
- agp3: agp3delta (deletion, cell growth assay) PMID:37787768
- sre2: sre2delta (deletion, cell growth assay) PMID:37787768
- meu18 (protein meu18): meu18delta (deletion, cell growth assay) PMID:37787768
- snf30: snf30delta (deletion, cell growth assay) PMID:37787768
- vts1: vts1delta (deletion, cell growth assay) PMID:37787768
- SPOM_SPBC1683.02 (adenine/adenosine deaminase family protein): dea3delta (deletion, cell growth assay) PMID:37787768
- brl2: brl2delta (deletion, cell growth assay) PMID:37787768
- SPOM_SPCP31B10.02: SPCP31B10.02delta (deletion, cell growth assay) PMID:34984977
- mak2: mak2delta (deletion, cell growth assay) PMID:37787768
- shu1: shu1delta (deletion, cell growth assay) PMID:37787768
- set9: set9delta (deletion, cell viability assay) PMID:34984977
- sce3: sce3delta (deletion, cell growth assay) PMID:34984977
- bud23: bud23delta (deletion, cell growth assay) PMID:37787768
- set2: set2delta (deletion, cell growth assay) PMID:37787768
- hem12: hem12delta (deletion, cell growth assay) PMID:37787768
- mug100: mug100delta (deletion, cell growth assay) PMID:37787768
- mmc1: mmc1delta (deletion, cell growth assay) PMID:37787768
- rpl2801: rpl2801delta (deletion, cell growth assay) PMID:37787768
- pan2: pan2delta (deletion, cell growth assay) PMID:37787768
- atp10: atp10delta (deletion, cell growth assay) PMID:37787768
- mde1 (5'-methylthioribulose-1-phosphate dehydratase): mde1delta (deletion, cell growth assay) PMID:37787768
- dfg502: dfg502delta (deletion, cell growth assay) PMID:34984977
- nup184 (nucleoporin Nup184): nup184delta (deletion, cell growth assay) PMID:37787768
- npr2: npr2delta (deletion, cell growth assay) PMID:37787768
- ist1: ist1delta (deletion, cell growth assay) PMID:37787768
- nup132: nup132delta (deletion, cell growth assay) PMID:37787768
- bud6: bud6delta (deletion, cell growth assay) PMID:37787768
- SPOM_SPCC191.03C: SPCC191.03cdelta (deletion, cell growth assay) PMID:37787768
- ani2: ani2delta (deletion, cell growth assay) PMID:37787768
- SPOM_SPAC16E8.17C: sca1delta (deletion, cell growth assay) PMID:37787768
- atp15: atp15delta (deletion, cell growth assay) PMID:37787768
- lcb4: lcb4delta (deletion, cell growth assay) PMID:37787768
- cyb502: cyb502delta (deletion, cell growth assay) PMID:37787768
- atg14: atg14delta (deletion, cell growth assay) PMID:37787768
- SPOM_SPCC594.04C: SPCC594.04cdelta (deletion, cell growth assay) PMID:37787768
- rpl4301: rpl4301delta (deletion, cell growth assay) PMID:37787768
- mug115: mug115delta (deletion, cell growth assay) PMID:37787768
- asr1: asr1delta (deletion, cell growth assay) PMID:37787768
- cmr2: cmr2delta (deletion, cell growth assay) PMID:34984977
- yak3: yak3delta (deletion, cell growth assay) PMID:37787768
- mam2: mam2delta (deletion, cell growth assay) PMID:37787768
- SPOM_SPAC823.09C: SPAC823.09cdelta (deletion, cell growth assay) PMID:34984977
- tlc4: tlc4delta (deletion, cell growth assay) PMID:34984977
- msd1: msd1delta (deletion, cell growth assay) PMID:37787768
- pgp1: pgp1delta (deletion, cell growth assay) PMID:37787768
- hal4: hal4delta (deletion, cell growth assay) PMID:37787768
- erp2: erp2delta (deletion, cell growth assay) PMID:37787768
- SPOM_SPBC27B12.07: SPBC27B12.07delta (deletion, cell growth assay) PMID:37787768
- rps002: rps002delta (deletion, cell growth assay) PMID:37787768
- tma22: tma22delta (deletion, cell growth assay) PMID:37787768
- SPOM_SPAC694.02: SPAC694.02delta (deletion, cell growth assay) PMID:34984977; SPAC694.02delta (deletion, cell growth assay) PMID:37787768
- SPOM_SPCC777.17C: SPCC777.17cdelta (deletion, cell growth assay) PMID:37787768
- SPOM_SPCC320.03 (transcription factor): rgt1delta (deletion, cell growth assay) PMID:34984977
- SPOM_SPAC8F11.08C: SPAC8F11.08cdelta (deletion, cell growth assay) PMID:37787768
- coq5: coq5delta (deletion, cell growth assay) PMID:37787768
- SPOM_SPNCRNA.282: SPNCRNA.282delta (deletion, cell viability assay) PMID:34984977
- SPOM_SPBC1198.03C: SPBC1198.03cdelta (deletion, cell growth assay) PMID:37787768
- tas3: tas3delta (deletion, cell growth assay) PMID:37787768
- tri1: tri1delta (deletion, cell growth assay) PMID:37787768
- oaa1 (acylpyruvase Oaa1): oaa1delta (deletion, cell growth assay) PMID:37787768
- snr1: snr1delta (deletion, cell growth assay) PMID:37787768
- isp5: isp5delta (deletion, cell growth assay) PMID:37787768
- SPOM_SPAC2H10.04: SPAC2H10.04delta (deletion, cell growth assay) PMID:37787768
- fft1: fft1delta (deletion, cell growth assay) PMID:37787768
- hem2: hem2delta (deletion, cell growth assay) PMID:37787768
- icl1: icl1delta (deletion, cell growth assay) PMID:37787768
- SPOM_SPAC30D11.14C: SPAC30D11.14cdelta (deletion, cell growth assay) PMID:37787768
- sim3: sim3delta (deletion, cell growth assay) PMID:37787768
- sds21: sds21delta (deletion, cell growth assay) PMID:37787768
- alg10 (dolichyl-phosphate-glucose--glycolipid alpha-glucosyltransferase Alg10): alg10delta (deletion, cell growth assay) PMID:37787768
- rgp1: rgp1delta (deletion, cell growth assay) PMID:37787768
- hap2: hap2delta (deletion, cell growth assay) PMID:37787768
- SPOM_SPCC1322.09: SPCC1322.09delta (deletion, cell growth assay) PMID:37787768
- SPOM_SPCC663.08C: SPCC663.08cdelta (deletion, cell growth assay) PMID:37787768
- SPOM_SPAC2F3.18C: SPAC2F3.18cdelta (deletion, cell growth assay) PMID:37787768
- psr1: psr1delta (deletion, cell growth assay) PMID:37787768
- SPOM_SPBC16E9.20: SPBC16E9.20delta (deletion, cell growth assay) PMID:37787768
- rdl2: rdl2delta (deletion, cell growth assay) PMID:37787768
- get1: get1delta (deletion, cell growth assay) PMID:37787768
- SPOM_SPCC777.02: SPCC777.02delta (deletion, cell growth assay) PMID:37787768
- dpe1: dpe1delta (deletion, cell growth assay) PMID:34984977
- caf1: caf1delta (deletion, cell growth assay) PMID:37787768
- cyt2: cyt2delta (deletion, cell growth assay) PMID:37787768
- pfl6: pfl6delta (deletion, cell growth assay) PMID:37787768
- SPOM_SPAC19B12.07C (zinc finger protein): SPAC19B12.07cdelta (deletion, cell growth assay) PMID:34984977
- ltv1 (ribosome biogenesis protein Ltv1): ltv1delta (deletion, cell growth assay) PMID:37787768
- prl46: prl46+ (wild_type, Overexpression, cell growth assay) PMID:34984977
- bbc1: bbc1delta (deletion, cell growth assay) PMID:37787768
- ric1 (Rab-specific(Ryh1/Ypt6) Ric1-Rgp1 guanyl-nucleotide exchange factor subunit Ric1/Sat4): ric1delta (deletion, cell growth assay) PMID:37787768
- SPOM_SPAC7D4.13C: SPAC7D4.13cdelta (deletion, cell growth assay) PMID:37787768
- rsv1: rsv1delta (deletion, cell growth assay) PMID:37787768
- atg8 (autophagy-associated protein Atg8): atg8delta (deletion, cell growth assay) PMID:37787768
- emp24: emp24delta (deletion, cell growth assay) PMID:37787768
- SPOM_SPAC683.02C: SPAC683.02cdelta (deletion, cell growth assay) PMID:37787768
- erg28: erg28delta (deletion, cell growth assay) PMID:37787768
- SPOM_SPBC17A3.05C: SPBC17A3.05cdelta (deletion, cell growth assay) PMID:37787768
- SPOM_SPNCRNA.383: SPNCRNA.383delta (deletion, cell growth assay) PMID:34984977
- set8: set8delta (deletion, cell growth assay) PMID:37787768
- tsc1 (Rheb GAP, hamartin Tsc1): tsc1delta (deletion, cell growth assay) PMID:37787768
- str1: str1delta (deletion, cell growth assay) PMID:37787768
- SPOM_SPNCRNA.1064: SPNCRNA.1064+ (wild_type, Overexpression, cell growth assay) PMID:34984977
- swr1: swr1delta (deletion, cell growth assay) PMID:37787768
- upf1: upf1delta (deletion, cell growth assay) PMID:37787768
- SPOM_SPAC17A2.10C: SPAC17A2.10cdelta (deletion, cell growth assay) PMID:37787768
- dip5 (amino acid transporter Dip5): dip5delta (deletion, cell growth assay) PMID:37787768
- rps2401: rps2401delta (deletion, cell growth assay) PMID:37787768
- pck2: pck2delta (deletion, cell growth assay) PMID:37787768
- ptn1: ptn1delta (deletion, cell growth assay) PMID:37787768
- pdc1: pdc1delta (deletion, cell growth assay) PMID:37787768
- rpl1702: rpl1702delta (deletion, cell growth assay) PMID:37787768
- ypt7: ypt7delta (deletion, cell growth assay) PMID:37787768
- atg43 (mitophagy receptor Atg43): atg43delta (deletion, cell growth assay) PMID:37787768
- abp2: abp2delta (deletion, cell viability assay) PMID:34984977
- mag2: mag2delta (deletion, cell growth assay) PMID:37787768
- rps1702: rps1702delta (deletion, cell growth assay) PMID:37787768
- SPOM_SPNCRNA.989: SPNCRNA.989delta (deletion, cell growth assay) PMID:34984977
- ucp6: ucp6delta (deletion, cell growth assay) PMID:37787768
- ogm4: ogm4delta (deletion, cell growth assay) PMID:37787768
- gtr1: gtr1delta (deletion, cell growth assay) PMID:37787768
- erm1: erm1delta (deletion, cell viability assay) PMID:34984977
- ahk1: ahk1delta (deletion, cell growth assay) PMID:37787768
- ssm4: ssm4delta (deletion, cell growth assay) PMID:37787768
- SPOM_SPAC3C7.04: SPAC3C7.04delta (deletion, cell growth assay) PMID:37787768
- tip1: tip1delta (deletion, cell growth assay) PMID:37787768
- rbd2: rbd2delta (deletion, cell growth assay) PMID:37787768
- acl2: acl2delta (deletion, cell growth assay) PMID:37787768
- mug51: whr1delta (deletion, cell viability assay) PMID:34984977
- sft1: sft1delta (deletion, cell growth assay) PMID:37787768
- hst2: hst2delta (deletion, cell growth assay) PMID:37787768
- exo1: exo1delta (deletion, cell growth assay) PMID:38718864
- meu34: meu34delta (deletion, cell growth assay) PMID:37787768
- eif21: eif21delta (deletion, cell growth assay) PMID:37787768
- rit1: rit1delta (deletion, cell growth assay) PMID:37787768
- kgd1: kgd1delta (deletion, cell viability assay) PMID:34984977
- coy1: coy1delta (deletion, cell growth assay) PMID:37787768
- mfc1: mfc1delta (deletion, cell growth assay) PMID:37787768
- SPOM_SPNCRNA.1642: SPNCRNA.1642+ (wild_type, Overexpression, cell growth assay) PMID:34984977
- rps403: rps403delta (deletion, cell growth assay) PMID:37787768
- SPOM_SPBC1271.08C: SPBC1271.08cdelta (deletion, cell growth assay) PMID:37787768
- dbl2: dbl2delta (deletion, cell viability assay) PMID:34984977; dbl2delta (deletion, cell growth assay) PMID:37787768
- SPOM_SPAC1071.09C: djc9delta (deletion, cell viability assay) PMID:34984977
- pvg5: pvg5delta (deletion, cell growth assay) PMID:37787768
- hit1: hit1delta (deletion, cell growth assay) PMID:37787768
- stm1: stm1delta (deletion, cell growth assay) PMID:37787768
- mrpl1: mrpl1delta (deletion, cell viability assay) PMID:34984977
- nep1: nep1delta (deletion, cell growth assay) PMID:37787768
- dph5: dph5delta (deletion, cell growth assay) PMID:37787768
- tea2: tea2delta (deletion, cell growth assay) PMID:37787768
- rex1: rex1delta (deletion, cell growth assay) PMID:37787768
- SPOM_SPBC776.06C: SPBC776.06cdelta (deletion, cell growth assay) PMID:37787768
- fep1: fep1delta (deletion, cell growth assay) PMID:37787768
- ach1: ach1delta (deletion, cell growth assay) PMID:37787768
- rod1: rod1delta (deletion, cell growth assay) PMID:37787768
- cmt2: cmt2delta (deletion, cell growth assay) PMID:37787768
- got1: got1delta (deletion, cell growth assay) PMID:37787768
- SPOM_SPBC16E9.02C: SPBC16E9.02cdelta (deletion, cell growth assay) PMID:37787768
- rrp1: rrp1delta (deletion, cell growth assay) PMID:37787768
- sus1: sus1delta (deletion, cell growth assay) PMID:37787768
- uga1: uga1delta (deletion, cell growth assay) PMID:37787768
- wdr44: wdr44delta (deletion, cell viability assay) PMID:34984977
- SPOM_SPAC3G6.05: mpv17delta (deletion, cell growth assay) PMID:34984977
- tma20: tma20delta (deletion, cell growth assay) PMID:37787768
- vsl1: vsl1delta (deletion, cell growth assay) PMID:37787768
- cys12 (cysteine synthase-like protein Cys12): cys12delta (deletion, cell growth assay) PMID:37787768
- dss4: dss4delta (deletion, cell growth assay) PMID:37787768
- nrl1: nrl1delta (deletion, cell growth assay) PMID:37787768
- odr1: odr1delta (deletion, cell growth assay) PMID:37787768
- SPOM_SPAC1002.07C: sat1delta (deletion, cell growth assay) PMID:37787768
- uve1: uve1delta (deletion, cell growth assay) PMID:37787768
- cid12: cid12delta (deletion, cell growth assay) PMID:37787768
- ctf1: ctf1delta (deletion, cell growth assay) PMID:37787768
- isp7 (2-oxoglutarate-Fe(2+) oxygenase superfamily protein): isp7delta (deletion, cell growth assay) PMID:37787768
- SPOM_SPAP27G11.12: hid3delta (deletion, cell growth assay) PMID:34984977
- mca1: mca1delta (deletion, cell growth assay) PMID:37787768
- mrt4 (mRNA turnover and ribosome assembly protein Mrt4): mrt4delta (deletion, cell growth assay) PMID:37787768
- sla1: sla1delta (deletion, cell growth assay) PMID:37787768
- yos9: yos9delta (deletion, cell growth assay) PMID:37787768
- slx1: slx1delta (deletion, cell growth assay) PMID:37787768
- dhm2: dhm2delta (deletion, cell growth assay) PMID:37787768
- wis1: wis1delta (deletion, cell viability assay) PMID:34984977
- sro1: sro1delta (deletion, cell growth assay) PMID:37787768
- SPOM_SPAC23C4.09C (chaperonin-containing T-complex associated protein): SPAC23C4.09cdelta (deletion, cell growth assay) PMID:37787768
- rps402 (40S ribosomal protein eS4): rps402delta (deletion, cell growth assay) PMID:37787768
- vps1: vps1delta (deletion, cell growth assay) PMID:37787768
- rpl1002: rpl1002delta (deletion, cell growth assay) PMID:37787768
- rps401: rps401delta (deletion, cell growth assay) PMID:37787768
- rpl1701: rpl1701delta (deletion, cell growth assay) PMID:37787768
- rmt2: rmt2delta (deletion, cell growth assay) PMID:37787768
- lon1: lon1delta (deletion, cell growth assay) PMID:37787768
- pdp1: pdp1delta (deletion, cell growth assay) PMID:37787768
- hip4 (histone H3.3-H4 chaperone, HIR complex subunit Hip4): hip4delta (deletion, cell growth assay) PMID:37787768
- SPOM_SPBP4H10.16C: SPBP4H10.16cdelta (deletion, cell growth assay) PMID:37787768
- ght5: ght5delta (deletion, cell growth assay) PMID:37787768
- pca1: pca1delta (deletion, cell growth assay) PMID:37787768
- SPOM_SPBC119.16C: den11delta (deletion, cell growth assay) PMID:34984977
- pmk1: pmk1delta (deletion, cell growth assay) PMID:37787768
- gas4: gas4delta (deletion, cell growth assay) PMID:37787768
- SPOM_SPCC622.15C: SPCC622.15cdelta (deletion, cell growth assay) PMID:37787768
- SPOM_SPCC553.12C: SPCC553.12cdelta (deletion, cell growth assay) PMID:37787768
- dsc1: dsc1delta (deletion, cell growth assay) PMID:37787768
- rpt6 (proteasome regulatory subunit Rpt6): rpt6delta (deletion, cell growth assay) PMID:37787768
- rps2602: rps2602delta (deletion, cell growth assay) PMID:37787768
- vps11: vps11delta (deletion, cell growth assay) PMID:37787768
- omh6: omh6delta (deletion, cell growth assay) PMID:37787768
- SPOM_SPNCRNA.31: SPNCRNA.31delta (deletion, cell viability assay) PMID:34984977
- byr3: byr3delta (deletion, cell growth assay) PMID:37787768
- smp4: smp4delta (deletion, cell growth assay) PMID:37787768
- lsk1: lsk1delta (deletion, cell growth assay) PMID:37787768
- new20: new20delta (deletion, cell growth assay) PMID:37787768
- SPOM_SPAC15A10.06: nhx1delta (deletion, cell growth assay) PMID:37787768
- SPOM_SPBC16H5.08C: SPBC16H5.08cdelta (deletion, cell growth assay) PMID:37787768
- pka1: pka1delta (deletion, cell viability assay) PMID:34984977
- eaf1 (RNA polymerase II transcription elongation factor Eaf1): eaf1delta (deletion, cell growth assay) PMID:37787768
- rst2: rst2delta (deletion, cell growth assay) PMID:34984977
- pnn1: pnn1delta (deletion, cell growth assay) PMID:37787768
- gef3: gef3delta (deletion, cell growth assay) PMID:37787768
- aut12: mon1delta (deletion, cell viability assay) PMID:34984977
- tpp1: tpp1delta (deletion, cell viability assay) PMID:34984977
- gls2: gls2delta (deletion, cell growth assay) PMID:37787768
- pfd6: pfd6delta (deletion, cell growth assay) PMID:37787768
- atg9: atg9delta (deletion, cell growth assay) PMID:37787768
- mus7: mus7delta (deletion, cell growth assay) PMID:37787768
- SPOM_SPCC1235.01: SPCC1235.01delta (deletion, cell growth assay) PMID:37787768
- cki3: cki3delta (deletion, cell growth assay) PMID:37787768
- arv1: arv1delta (deletion, cell growth assay) PMID:37787768
- rpl3702: rpl3702delta (deletion, cell growth assay) PMID:37787768
- mak3: mak3delta (deletion, cell growth assay) PMID:37787768
- rpl39: rpl39delta (deletion, cell growth assay) PMID:37787768
- nst1: nst1delta (deletion, cell growth assay) PMID:37787768
- avl9: avl9delta (deletion, cell growth assay) PMID:37787768
- pet127: pet127delta (deletion, cell growth assay) PMID:37787768
- SPOM_SPBC16A3.12C: SPBC16A3.12cdelta (deletion, cell growth assay) PMID:37787768
- acp1: acp1delta (deletion, cell growth assay) PMID:37787768
- ubp16: ubp16delta (deletion, cell growth assay) PMID:37787768
- lnp1: lnp1delta (deletion, cell growth assay) PMID:37787768
- nto1: nto1delta (deletion, cell growth assay) PMID:37787768
- SPOM_SPBC56F2.05C (transcription factor): SPBC56F2.05cdelta (deletion, cell growth assay) PMID:37787768
- swi2: swi2delta (deletion, cell growth assay) PMID:37787768
- muk1: muk1delta (deletion, cell growth assay) PMID:37787768
- vps29: vps29delta (deletion, cell growth assay) PMID:37787768
- mrc1: mrc1delta (deletion, cell viability assay) PMID:34984977
- nup82: nup82delta (deletion, cell growth assay) PMID:37787768
- cph1: cph1delta (deletion, cell growth assay) PMID:37787768
- sec67: sec67delta (deletion, cell growth assay) PMID:37787768
- atp2: atp2delta (deletion, cell growth assay) PMID:37787768
- SPOM_SPAC13G7.09C: SPAC13G7.09cdelta (deletion, cell growth assay) PMID:37787768
- tht1: tht1delta (deletion, cell growth assay) PMID:37787768
- ppk26: pan302delta (deletion, cell growth assay) PMID:37787768
- ain1: ain1delta (deletion, cell growth assay) PMID:37787768
- dcw1 (mannan endo-1,6-alpha-mannosidase): dcw1delta (deletion, cell growth assay) PMID:37787768
- ctu2: ctu2delta (deletion, cell growth assay) PMID:37787768
- mtg1: mtg1delta (deletion, cell growth assay) PMID:34984977
- mug33: mug33delta (deletion, cell growth assay) PMID:37787768
- rad4: rad4-deltaC (partial_amino_acid_deletion, Overexpression, cell growth assay) PMID:24663817
- mcs4: mcs4delta (deletion, cell growth assay) PMID:37787768
- hrp1: hrp1delta (deletion, cell growth assay) PMID:37787768
- gga21: gga21delta (deletion, cell growth assay) PMID:37787768
- arf6: arf6delta (deletion, cell growth assay) PMID:37787768
- SPOM_SPNCRNA.965 (ncRNA): SPNCRNA.965delta (deletion, cell viability assay) PMID:34984977
- scs7: scs7delta (deletion, cell growth assay) PMID:37787768
- int6: int6delta (deletion, cell viability assay) PMID:34984977
- nrk1: nrk1delta (deletion, cell growth assay) PMID:37787768
- bag101: bag101delta (deletion, cell growth assay) PMID:37787768
- puf6: puf6delta (deletion, cell growth assay) PMID:37787768
- SPOM_SPCC306.07C: SPCC306.07cdelta (deletion, cell growth assay) PMID:37787768
- mni1: mni1delta (deletion, cell growth assay) PMID:34984977
- cps1: cps1delta (deletion, cell growth assay) PMID:37787768
- emc6: emc6delta (deletion, cell growth assay) PMID:37787768
- mrpl44: mrpl44delta (deletion, cell growth assay) PMID:37787768
- spo4 (serine/threonine protein kinase (DDK family) Spo4): spo4delta (deletion, cell growth assay) PMID:37787768
- rec14: rec14delta (deletion, cell growth assay) PMID:37787768
- snf59: snf59delta (deletion, cell growth assay) PMID:37787768
- hem3: hem3delta (deletion, cell growth assay) PMID:37787768
- ker1: ker1delta (deletion, cell growth assay) PMID:37787768
- cqd1: cqd1delta (deletion, cell growth assay) PMID:34984977
- rps802 (40S ribosomal protein eS8): rps802delta (deletion, cell growth assay) PMID:37787768
- rpl102 (60S ribosomal protein uL1): rpl102delta (deletion, cell growth assay) PMID:37787768
- xan1: xan1delta (deletion, cell growth assay) PMID:37787768
- dbr1: dbr1delta (deletion, cell growth assay) PMID:37787768
- rad31: rad31delta (deletion, cell growth assay) PMID:37787768
- mei4: mei4delta (deletion, cell growth assay) PMID:37787768
- mcp6: mcp6delta (deletion, cell growth assay) PMID:37787768
- git5: git5delta (deletion, cell growth assay) PMID:37787768
- ptc2: ptc2delta (deletion, cell growth assay) PMID:37787768
- SPOM_SPAC9.02C: SPAC9.02cdelta (deletion, cell growth assay) PMID:37787768
- ski2: ski2delta (deletion, cell growth assay) PMID:37787768
- rsc58: rsc58delta (deletion, cell growth assay) PMID:37787768
- mal3: mal3delta (deletion, cell growth assay) PMID:37787768
- cap1: cap1delta (deletion, cell growth assay) PMID:37787768
- rpa12: rpa12delta (deletion, cell growth assay) PMID:37787768
- mix23: mix23delta (deletion, cell growth assay) PMID:37787768
- gpp74 (VPS74p family protein): gpp74delta (deletion, cell growth assay) PMID:37787768
- SPOM_SPNCRNA.115: SPNCRNA.115delta (deletion, cell growth assay) PMID:34984977
- dss1: dss1delta (deletion, cell growth assay) PMID:37787768
- gti1: gti1delta (deletion, cell growth assay) PMID:37787768
- cdd1: cdd1delta (deletion, cell growth assay) PMID:37787768
- mug65 (spore wall assembly protein): spo73delta (deletion, cell growth assay) PMID:37787768
- nce101: nce101delta (deletion, cell growth assay) PMID:37787768
- rpl2001: rpl2001delta (deletion, cell growth assay) PMID:37787768
- elp3: elp3delta (deletion, cell viability assay) PMID:34984977
- ptf2: ptf2delta (deletion, cell growth assay) PMID:37787768
- sur2: sur2delta (deletion, cell growth assay) PMID:37787768
- bdc1: bdc1delta (deletion, cell growth assay) PMID:37787768
- arg1 (acetylornithine aminotransferase): arg1delta (deletion, cell growth assay) PMID:37787768
- SPOM_SPBC651.07: SPBC651.07delta (deletion, cell growth assay) PMID:37787768
- pho84: pho84delta (deletion, cell growth assay) PMID:37787768
- ubp15 (ubiquitin hydrolase Ubp15): ubp15delta (deletion, cell growth assay) PMID:37787768
- mto2: mto2delta (deletion, cell growth assay) PMID:37787768
- SPOM_SPNCRNA.388: SPNCRNA.388(75-1575) (partial_nucleotide_deletion, Overexpression, cell growth assay) PMID:34984977
- SPOM_SPAC27F1.05C (aminotransferase): SPAC27F1.05cdelta (deletion, cell growth assay) PMID:37787768
- dsc2: dsc2delta (deletion, cell growth assay) PMID:37787768
- rps2801: rps2801delta (deletion, cell growth assay) PMID:37787768
- atf1: atf1delta (deletion, cell growth assay) PMID:37787768
- SPOM_SPAC227.17C: rea1delta (deletion, cell viability assay) PMID:34984977
- ntu1: ntu1delta (deletion, cell growth assay) PMID:37787768
- SPOM_SPNCRNA.819: SPNCRNA.819+ (wild_type, Overexpression, cell growth assay) PMID:34984977
- SPOM_SPCC126.08C: SPCC126.08cdelta (deletion, cell growth assay) PMID:37787768
- mde6: mde6delta (deletion, cell growth assay) PMID:34984977
- dri1: dri1delta (deletion, cell viability assay) PMID:34984977
- gto1: gto1delta (deletion, cell growth assay) PMID:37787768
- SPOM_SPNCRNA.1130: SPNCRNA.1130delta (deletion, cell growth assay) PMID:34984977; SPNCRNA.1130+ (wild_type, Overexpression, cell growth assay) PMID:34984977
- rps2802: rps2802delta (deletion, cell growth assay) PMID:37787768
- qcr9: qcr9delta (deletion, cell growth assay) PMID:37787768
- SPOM_SPBC16H5.12C: SPBC16H5.12cdelta (deletion, cell growth assay) PMID:37787768
- pet802: pet802delta (deletion, cell growth assay) PMID:37787768
- alg5: alg5delta (deletion, cell growth assay) PMID:37787768
- adh4: adh4delta (deletion, cell growth assay) PMID:37787768
- pcf3: pcf3delta (deletion, cell growth assay) PMID:37787768
- zip3: zip3delta (deletion, cell growth assay) PMID:37787768
- mug62: mug62delta (deletion, cell growth assay) PMID:37787768

Phenotype: resistance to methyl methanesulfonate
An increased chemical resistance phenotype observed in the vegetative growth phase of the life cycle in which cells grow in the presence of a higher concentration of methyl methanesulfonate than normal.
Identifier: FYPO:0000725
Synonyms: resistance to methyl methanesulfonate during vegetative growth; resistance to methyl methanesulphonate; resistance to MMS; resistant to methyl methanesulfonate
Parent terms: is a increased resistance to chemical during vegetative growth
